ATP13A1 (Homo sapiens): relations recorded in curated interaction databases

ATP13A1 interacts with ADGRE5 (BioGRID) [PMID 33961781]; AGTR1 (IntAct/BioGRID) [PMID 28298427]; APEX1 (BioGRID) [PMID 28986522]; APPBP2 (IntAct/BioGRID) [PMID 32296183]; AQP6 (IntAct/BioGRID) [PMID 32296183]; ARF6 (BioGRID) [PMID 34079125]; ARHGEF5 (BioGRID) [PMID 21988832]; ASIC4 (BioGRID) [PMID 33961781]; ATG2A (IntAct) [PMID 31412244]; ATP2A1 (BioGRID) [PMID 34079125]; BCAP31 (BioGRID) [PMID 34079125]; BIRC3 (BioGRID) [PMID 30948266]; BTN2A1 (BioGRID) [PMID 33961781]; BUD31 (IntAct/BioGRID) [PMID 28298427]; C3orf18 (BioGRID) [PMID 33961781]; C3orf52 (BioGRID) [PMID 33961781]; CA9 (BioGRID) [PMID 28692057]; CANX (BioGRID) [PMID 26344197, 35271311]; CBARP (IntAct/BioGRID) [PMID 32296183]; CCDC107 (BioGRID) [PMID 33961781]; CCDC47 (BioGRID) [PMID 35271311]; CCNF (BioGRID) [PMID 36114006]; CCR6 (BioGRID) [PMID 33961781]; CD226 (BioGRID) [PMID 33961781]; CD244 (BioGRID) [PMID 33961781].
ATP13A1 interacts with CD27 (BioGRID) [PMID 33961781]; CD300LB (BioGRID) [PMID 33961781]; CD40 (BioGRID) [PMID 33961781]; CD83 (BioGRID) [PMID 33961781]; CDH5 (BioGRID) [PMID 33961781]; COIL (BioGRID) [PMID 34079125]; CXCL16 (BioGRID) [PMID 33961781]; CXCR2 (IntAct/BioGRID) [PMID 32296183]; CYP2C9 (BioGRID) [PMID 34079125]; DDX6 (BioGRID) [PMID 35271311]; DERL1 (BioGRID) [PMID 34079125]; DIO3 (BioGRID) [PMID 33961781]; DISC1 (IntAct/BioGRID) [PMID 29961565]; DLK1 (IntAct/BioGRID) [PMID 26186194, 28514442, 33961781]; DNAJC25 (BioGRID) [PMID 33957083]; DPF2 (BioGRID) [PMID 28533407]; EBP (IntAct/BioGRID) [PMID 32296183]; ELOVL4 (IntAct/BioGRID) [PMID 32296183]; ELOVL5 (BioGRID) [PMID 34079125]; EMC1 (BioGRID) [PMID 27342126]; EMC2 (BioGRID) [PMID 27342126]; EMD (BioGRID) [PMID 34079125]; ENTPD2 (BioGRID) [PMID 33961781]; ERGIC1 (BioGRID) [PMID 34079125]; ESR1 (IntAct/BioGRID) [PMID 31527615].
ATP13A1 interacts with ESR2 (BioGRID) [PMID 29509190]; EVA1B (BioGRID) [PMID 33961781]; FAM209A (IntAct/BioGRID) [PMID 32296183]; FAM241A (BioGRID) [PMID 35271311]; FFAR2 (IntAct/BioGRID) [PMID 32296183]; GABRG2 (BioGRID) [PMID 33961781]; GJD3 (BioGRID) [PMID 34079125]; GLP1R (BioGRID) [PMID 23864651]; GPBAR1 (BioGRID) [PMID 33961781]; GPR42 (IntAct/BioGRID) [PMID 32296183]; HDLBP (BioGRID) [PMID 36244648]; HEPACAM2 (BioGRID) [PMID 33961781]; HLA-F (BioGRID) [PMID 33961781]; HSD17B11 (BioGRID) [PMID 34079125]; HSD3B7 (BioGRID) [PMID 34079125]; IL1R2 (BioGRID) [PMID 33961781]; ISG15 (BioGRID) [PMID 33024031]; KCNE4 (BioGRID) [PMID 33961781]; KIR2DL4 (BioGRID) [PMID 33961781]; KITLG (BioGRID) [PMID 33961781]; KMT2E (IntAct/BioGRID) [PMID 32296183]; LAMP1 (BioGRID) [PMID 34079125]; LAMP2 (BioGRID) [PMID 34079125]; LAMP3 (BioGRID) [PMID 34079125]; LDLRAD1 (BioGRID) [PMID 33961781].
ATP13A1 interacts with LMBR1L (BioGRID) [PMID 31073040]; LMNA (BioGRID) [PMID 32344865]; LPAR2 (BioGRID) [PMID 33961781]; LRRC25 (BioGRID) [PMID 33961781]; LRRK2 (IntAct) [PMID 31046837]; LRRTM1 (IntAct/BioGRID) [PMID 28514442, 33961781]; MANBAL (IntAct/BioGRID) [PMID 32296183]; MARCHF8 (BioGRID) [PMID 32614325]; MARCKS (BioGRID) [PMID 34079125]; MFSD14B (IntAct/BioGRID) [PMID 32296183]; MMD (IntAct/BioGRID) [PMID 32296183]; NIPAL1 (BioGRID) [PMID 33961781]; NTRK1 (BioGRID) [PMID 25921289]; NUP155 (BioGRID) [PMID 34079125]; NUP35 (BioGRID) [PMID 32344865]; OPALIN (BioGRID) [PMID 33961781]; OTULINL (BioGRID) [PMID 31056421]; PACC1 (BioGRID) [PMID 33961781]; PANX1 (BioGRID) [PMID 34079125]; PARP1 (BioGRID) [PMID 35013556]; PCDHGC4 (BioGRID) [PMID 33961781]; PGRMC1 (BioGRID) [PMID 35271311]; PGRMC2 (BioGRID) [PMID 35271311]; PIGH (BioGRID) [PMID 33961781]; PLEKHA4 (BioGRID) [PMID 31091453].
ATP13A1 interacts with PSMD2 (BioGRID) [PMID 35271311]; PTAFR (BioGRID) [PMID 33961781]; PXMP2 (BioGRID) [PMID 34079125]; RAB5C (BioGRID) [PMID 34079125]; RAC1 (IntAct/BioGRID) [PMID 31980649]; RAF1 (BioGRID) [PMID 36244648]; RB1CC1 (BioGRID) [PMID 34226595]; REEP5 (BioGRID) [PMID 34079125]; RHEX (BioGRID) [PMID 33961781]; RHOA (BioGRID) [PMID 31871319]; RIGI (BioGRID) [PMID 32513696]; RNASEK (IntAct/BioGRID) [PMID 32296183]; RPN1 (BioGRID) [PMID 34079125]; RPN2 (BioGRID) [PMID 34079125]; RUNX1 (IntAct) [PMID 35914814]; SCN3B (IntAct/BioGRID) [PMID 32296183, 33961781]; SEC61B (BioGRID) [PMID 32788342, 34079125]; SEC62 (BioGRID) [PMID 34079125]; SEC63 (BioGRID) [PMID 33957083]; SHISAL1 (BioGRID) [PMID 33961781]; SLC10A6 (IntAct/BioGRID) [PMID 32296183]; SLC16A11 (IntAct) [PMID 28666119]; SLC16A13 (IntAct/BioGRID) [PMID 32296183]; SLC30A2 (IntAct/BioGRID) [PMID 32296183]; SLC30A8 (IntAct/BioGRID) [PMID 32296183].
ATP13A1 interacts with SLC35C2 (IntAct/BioGRID) [PMID 32296183]; SLC7A14 (BioGRID) [PMID 33961781]; SNIP1 (BioGRID) [PMID 30404004]; SPRING1 (BioGRID) [PMID 33961781]; SSR1 (BioGRID) [PMID 34079125]; SYNGR1 (BioGRID) [PMID 33961781]; SYPL2 (IntAct/BioGRID) [PMID 32296183]; TCTN2 (IntAct/BioGRID) [PMID 26638075]; TCTN3 (IntAct/BioGRID) [PMID 26638075]; TGFA (BioGRID) [PMID 33961781]; TGOLN2 (BioGRID) [PMID 33961781]; TLCD4 (IntAct/BioGRID) [PMID 32296183]; TMBIM6 (IntAct/BioGRID) [PMID 32296183]; TMEM130 (BioGRID) [PMID 33961781]; TMEM14B (IntAct/BioGRID) [PMID 32296183]; TMEM237 (IntAct/BioGRID) [PMID 32296183]; TMT1A (BioGRID) [PMID 34079125]; TNFRSF9 (BioGRID) [PMID 33961781]; TOP3B (BioGRID) [PMID 35748872]; TPRA1 (BioGRID) [PMID 33961781]; TPST2 (BioGRID) [PMID 33961781]; TRIM13 (BioGRID) [PMID 32614325]; TRIM67 (BioGRID) [PMID 36215168]; TSPAN10 (BioGRID) [PMID 33961781]; TSPAN15 (BioGRID) [PMID 33961781].
ATP13A1 interacts with TXNDC15 (BioGRID) [PMID 33961781]; TYROBP (BioGRID) [PMID 33961781]; UNC93A (IntAct/BioGRID) [PMID 32296183]; VCPIP1 (IntAct/BioGRID) [PMID 28514442, 33961781]; VMA21 (IntAct/BioGRID) [PMID 32296183]; VSIG4 (BioGRID) [PMID 33961781]; VSTM1 (BioGRID) [PMID 33961781]; ZRANB1 (BioGRID) [PMID 35944360]; ZYG11B (IntAct/BioGRID) [PMID 28514442, 33961781].